GO term: proteasome complex
Species: Danio rerio
Database: Gene Ontology annotations
Description: A large multisubunit complex which catalyzes protein degradation, found in eukaryotes, archaea and some bacteria. In eukaryotes, this complex consists of the barrel shaped proteasome core complex and one or two associated proteins or complexes that act in regulating entry into or exit from the core.
Identifier: GO:0000502
Synonyms: proteasome
Parent terms: is a intracellular protein-containing complex; is a endopeptidase complex
Child terms with annotated genes: proteasome core complex (6); proteasome accessory complex (7)
Aspect: cellular component
Evidence codes: IEA electronic annotation; ISS sequence or structural similarity

Genes annotated directly (3):
- adrm1 (ADRM1 26S proteasome ubiquitin receptor): part of, ISS
- psmb9a (proteasome 20S subunit beta 9a): part of, IEA
- psmd1 (proteasome 26S subunit, non-ATPase 1): part of, IEA

Further genes annotated to more specific terms (10):
psmb7, psmb1, psmb13a, psmb11a, psmd11b, psmd9, psmb10, psmc3, psmd11a, psmc4
